MPO Gene-Phenotype Associations
Organism: Mus musculus (genes given as human orthologs)
Source: Harmonizome
observed phenotypes of transgenic mice collected from mouse phenotyping studies

defective intracellular transport of class i molecules: PSMB8, TAP1
  impaired ability to move major histocompatibility complex class I molecules to the cell surface (Mammalian Phenotype Ontology, MP_0001838)
abnormal inner ear canal fusion: CHD7, HMX2, NTN1
  any structural anomaly or mistiming of the fusion of the canal primordia during development (Mammalian Phenotype Ontology, MP_0002859)
type iii spiral ligament fibrocyte degeneration: SLC12A6
  degeneration or loss of type III spiral ligament fibrocytes which form a cell layer attached to the otic capsule (Mammalian Phenotype Ontology, MP_0004489)
ectopic adrenal gland: GLI3, TGFB2
  Abnormal anatomical location of the adrenal gland. (Human Phenotype Ontology, HP_0011742)
abnormal suprachiasmatic nucleus morphology: NAGLU, OPN4, RAX, TPH2
  any structural anomaly of an ovoid densely packed collection of small cells of the anterior hypothalamus lying close to the midline in a shallow impression of the optic chiasm; it receives input from the retina and influences neuroendocrine function (Mammalian Phenotype Ontology, MP_0008847)
decreased mast cell protease storage: HDC, NDST2, TPSAB1
  reduced amounts of proteolytic enzymes stored in mast cells (Mammalian Phenotype Ontology, MP_0000361)
abnormal platelet calcium level: BLOC1S4, FCER1G, ORAI1, PIK3CG, PTGS2
  anomaly in the amount in the platelet of calcium (Mammalian Phenotype Ontology, MP_0004865)
elongated vertebral body: FGFR3, NPR3
  increased length of the main cylindrical portion of the vertebra ventral to the vertebral canal (Mammalian Phenotype Ontology, MP_0004705)
short trachea: ALDH1A2, WNT5A
  reduced length of the tube descending from the larynx and branching into the right and left main bronchi (Mammalian Phenotype Ontology, MP_0004550)
increased liver adenocarcinoma incidence: ATAD5, AURKB, NBN, TRIM62
  greater than the expected number of a malignant neoplasm of epithelial cells in the liver, occurring in a specific population in a given time period (Mammalian Phenotype Ontology, MP_0009591)
decreased circulating creatine level: SLC6A8
  reduction in the amount per unit of blood of an amino acid that is found in muscle tissue of vertebrates as phosphocreatine and supplies energy for muscle contraction when metabolized (Mammalian Phenotype Ontology, MP_0010065)
decreased otic epithelium proliferation: EYA1, SIX1
  reduction in the expansion rate of the otic epithelial cell population by cell division (Mammalian Phenotype Ontology, MP_0008064)
increased hamartoma incidence: CDX2, PKD1, PTEN, STK11, TP53
  greater than the expected number of benign focal malformations in a specific population in a given time period; results from faulty development of an organ, and is composed of an abnormal mixture of tissue elements, or an abnormal proportion of a single element normally present at that site (Mammalian Phenotype Ontology, MP_0010306)
absent subcommissural organ: RFX4
  absence of the circumventricular organ derived from ependymal cells that is located at the junction of the third ventricle and the cerebral aqueduct and which secretes somatostatin (Mammalian Phenotype Ontology, MP_0009717)
abnormal t cell receptor gamma chain v-j recombination: LAT
  any anomaly in the process by which V and J gene segments of the T cell receptor gamma chain are recombined (Mammalian Phenotype Ontology, MP_0008757)
abnormal brain ependyma motile cilium physiology: ARL6, DNAAF2, DNAAF4, EFHC1, HYDIN
  any functional anomaly of the tiny, motile hair-like projections from the epithelial cells that line the ventricles in the brain, which beat in concert and to move cerebrospinal fluid (Mammalian Phenotype Ontology, MP_0011069)
abnormal sublingual duct morphology: PRDM16, RXRA
  any structural anomaly of the canals that drain the sublingual gland (Mammalian Phenotype Ontology, MP_0009527)
abnormal hemangioblast morphology: FLT1
  any structural anomaly of the pluripotent precursor cell in the yolk sac that can give rise to mesenchymal cells including erythrocytes and endothelial cells; hemangioblasts are the progenitors that form the blood islands (Mammalian Phenotype Ontology, MP_0012715)
abnormal subthalamus morphology: HTT
  any structural anomaly of the anterior part of the diencephalon that lies between the thalamus, hypothalamus, and tegmentum of the mesencephalon, including subthalamic nucleus, zona incerta, the fields of Forel, and the nucleus of ansa lenticularis (Mammalian Phenotype Ontology, MP_0000834)
decreased rhombomere 6 size: EGR2
  reduced size of the sixth transiently divided segment of the developing rhombencephalon; rhombomeres are lineage restricted, express different genes from one another, and adopt different developmental fates; rhombomeres are numbered in caudal to rostral order (Mammalian Phenotype Ontology, MP_0012805)
decreased number of pulmonary neuroendocrine bodies: ASCL1
  reduction in the number of the corpuscular, organoid structures composed of PNECs, found as distinctive innervated clusters only within intrapulmonary airways, where they appear concentrated at airway branch points; NEBs reach from the basement membrane to the airway lumen and are thought to function as oxygen sensors (Mammalian Phenotype Ontology, MP_0010920)
abnormal mammary gland connective tissue morphology: PLG
  any structural anomaly of the fibrous supportive tissue of the mammary gland (Mammalian Phenotype Ontology, MP_0009507)
decreased circulating interleukin-10 level: CD19, IL10, LDLR, MMP9, MYD88
  reduction in the amount in the blood of a cytokine produced by a variety of cell types, including T-cells, monocytes, dendritic cells and epithelial cells that exerts a variety of effects on immunoregulation and inflammation (Mammalian Phenotype Ontology, MP_0008594)
abnormal nk cell degranulation: GFI1, PRF1, RAB27A, STAT1, STX11
  anomaly in the exocytosis of secretory granules containing preformed mediators, such as perforin and granzyme, from NK cells (Mammalian Phenotype Ontology, MP_0008790)
abnormal oropharyngeal lymphoid tissue morphology: ID2
  any structural anomaly of the circular lymphoid tissue formed by the lingual, pharyngeal, and facial tonsils (Mammalian Phenotype Ontology, MP_0002379)
abnormal serotonergic neuron morphology: BDNF, EN1, FEV, NKX2-2, SLC6A4, TPH2
  any structural anomaly of the neurons that secrete serotonin (Mammalian Phenotype Ontology, MP_0003877)
asymmetric rib-vertebral column attachment: UNCX
  loss of bilateral symmetry in rib attachments to the vertebral column (Mammalian Phenotype Ontology, MP_0008147)
oily skin: CYP7A1, HSD3B7
  skin secreting an unusually high amount of oil, resulting in a glossy, shiny appearance (Mammalian Phenotype Ontology, MP_0001197)
decreased mortality induced by ionizing radiation: CDKN1A, CHEK2, IP6K2, MDM2, MDM4, PMAIP1
  reduced sensitivity to lethal doses of ionizing radiation such as ultraviolet light, X-rays, or gamma rays (Mammalian Phenotype Ontology, MP_0003010)
increased cd4-positive, cd25-positive, alpha-beta regulatory t cell number: LAIR1
  a greater number of the CD4-positive, CD25-positive T cell subset which regulates overall immune responses as well as the responses of other T cell subsets through direct cell-cell contact and cytokine release (Mammalian Phenotype Ontology, MP_0010168)
